TG(22:5(4Z,7Z,10Z,13Z,16Z)/24:1(15Z)/18:4(6Z,9Z,12Z,15Z))
Homo sapiens, Harmonizome dataset HMDB Metabolites of Enzymes

Link: http://www.hmdb.ca/metabolites/HMDB55023
Set type: metabolite
Association: protein-metabolite associations by manual literature curation
Measurement: association by literature curation

Genes (34):
MGLL, PNLIPRP1, DGAT2, LIPC, MOGAT1, APOA5, P4HB, PNPLA4, LIPA, APOB, LIPE, DGAT1, MTTP, APOA4, CEL, CD36, APOA1, SLC27A1, APOC3, LIPF, CPT1B, LPL, CETP, LIPG, APOE,
MOGAT2, CPT1A, MOGAT3, PNPLA3, CPT2, PNLIP, CES1, PNLIPRP2, PLB1
